Organism: Homo sapiens
Source: Orphanet rare diseases and associated genes

Associated genes (1):
- TOP2B (DNA topoisomerase II beta): disease-causing germline mutation(s), PMID:31409799

Disease: B-cell immunodeficiency-limb anomaly-urogenital malformation syndrome
A rare genetic multiple congenital anomalies/dysmorphic syndrome characterized by almost complete lack of B-cells and severe hypogammaglobulinemia, anomalies of the hands and feet, urogenital malformations, and characteristic facial dysmorphism (including microcephaly, highly arched eyebrows, hypoplastic alae nasi, and micrognathia). Most patients are developmentally normal, although moderate mental retardation has also been described.
Identifier: ORPHA:567502
Parent terms: is a Syndrome with limb duplication, polydactyly, syndactyly, and/or hyperphalangy; is a Multiple congenital anomalies/dysmorphic syndrome without intellectual disability; is a Syndromic urogenital tract malformation; is a Genetic multiple congenital anomalies/dysmorphic syndrome without intellectual disability; is a Syndromic agammaglobulinemia
